GO term: egg coat formation
Species: Macaca mulatta
Database: Gene Ontology annotations
Description: Construction of an egg coat, a specialized extracellular matrix that surrounds the ovum of animals. The egg coat provides structural support and can play an essential role in oogenesis, fertilization and early development.
Identifier: GO:0035803
Parent terms: is a cellular process involved in reproduction in multicellular organism; part of oogenesis
Aspect: biological process
Evidence codes: IBA biological aspect of ancestor; IEA electronic annotation

Genes annotated directly (1):
- ZP3 (zona pellucida glycoprotein 3): involved in, IBA; IEA
